Organism: Homo sapiens
Source: Harmonizome
Sets of proteins targeted by drugs by manual literature curation

## 1-[4-(2-oxo-2-phenylethyl)phenyl]guanidine
Genes: PLAU

## Alpha-Benzyl-Aminobenzyl-Phosphonic Acid
Genes: ACP3

## FG-4592
Genes: EGLN1, EGLN2, EGLN3

## 5-[(E)-(5-CHLORO-2-OXO-1,2-DIHYDRO-3H-INDOL-3-YLIDENE)METHYL]-N-[2-(DIETHYLAMINO)ETHYL]-2,4-DIMETHYL-1H-PYRROLE-3-CARBOXAMIDE
Genes: CAMK1G

## Prostaglandin G2
A prostaglandins G that has formula C20H32O6. (Chemical Entities of Biological Interest Ontology, CHEBI_27647)
Genes: PTGS2

## N-(3-(8-CYANO-4-(PHENYLAMINO)PYRAZOLO[1,5-A][1,3,5]TRIAZIN-2-YLAMINO)PHENYL)ACETAMIDE
Genes: CSNK2A1

## METHYL 4-{[({[(2R,5S)-5-{[(2S)-2-(AMINOMETHYL)PYRROLIDIN-1-YL]CARBONYL}PYRROLIDIN-2-YL]METHYL}AMINO)CARBONYL]AMINO}BENZOATE
A N-acylpyrrolidine that has formula C20H29N5O4. (Chemical Entities of Biological Interest Ontology, CHEBI_40440)
Genes: DPP4

## 7-(1,1-Dioxo-1h-Benzo[D]Isothiazol-3-Yloxymethyl)-2-(Oxalyl-Amino)-4,7-Dihydro-5h-Thieno[2,3-C]Pyran-3-Carboxylic Acid
A thienopyran that has formula C18H14N2O9S2. (Chemical Entities of Biological Interest Ontology, CHEBI_41857)
Genes: PTPN1

## THIOPHENE-2,5-DISULFONIC ACID 2-AMIDE-5-(4-METHYL-BENZYLAMIDE)
Genes: CA2

## (E)-(2r,3r,4s,5r)-3,4,5-Trihydroxy-2-Methoxy-8,8-Dimethyl-Non-6-Enoic Acid ((3s,6r)-6-Hydroxy-2-Oxo-Azepan-3-Yl)-Amide
Genes: METAP2

## 5-METHYL-2-[(PHENYLSULFONYL)AMINO]BENZOIC ACID
Genes: METAP2

## 4-[(1E,7E)-8-(2,6-DIOXO-1,2,3,6-TETRAHYDROPYRIMIDIN-4-YL)-3,6-DIOXA-2,7-DIAZAOCTA-1,7-DIEN-1-YL]BENZOIC ACID
An aldoxime that has formula C15H14N4O6. (Chemical Entities of Biological Interest Ontology, CHEBI_39893)
Genes: UNG

## Erythose-4-Phosphate
Genes: GPI

## 1-(4-fluorophenyl)-N-[3-fluoro-4-(1H-pyrrolo[2,3-b]pyridin-4-yloxy)phenyl]-2-oxo-1,2-dihydropyridine-3-carboxamide
Genes: MET

## Interferon alfa-n1
Genes: IFNAR1, IFNAR2

## Glutathione Sulfonic Acid
Genes: GSTA1, GSTM4, GSTP1

## (2R)-({4-[AMINO(IMINO)METHYL]PHENYL}AMINO){5-ETHOXY-2-FLUORO-3-[(3R)-TETRAHYDROFURAN-3-YLOXY]PHENYL}ACETICACID
Genes: F7

## 3-AMINO-3-BENZYL-[4.3.0]BICYCLO-1,6-DIAZANONAN-2-ONE
Genes: CHEK1

## (2S,3S)-3-FORMYL-2-({[(4-METHYLPHENYL)SULFONYL]AMINO}METHYL)PENTANOIC ACID
Genes: CELA1

## 6-Oxo-8,9,10,11-Tetrahydro-7h-Cyclohepta[C][1]Benzopyran-3-O-Sulfamate
Genes: CA2

## Ribavirin Monophosphate
Genes: IMPDH2

## Porphyrin Fe(Iii)
Genes: MB

## 5-Methoxy-1,2-Dimethyl-3-(Phenoxymethyl)Indole-4,7-Dione
Genes: NQO1

## Cyclopropyl-{4-[5-(3,4-Dichlorophenyl)-2-[(1-Methyl)-Piperidin]-4-Yl-3-Propyl-3h-Imidazol-4-Yl]-Pyrimidin-2-Yl}Amine
Genes: MAPK10

## Maltosyl-Alpha (1,4)-D-Gluconhydroximo-1,5-Lactam
Genes: AMY2A

## Uridine-Diphosphate-N-Acetylglucosamine
Genes: EXTL2, GALE, MGAT1, UAP1

## N,N-DIETHYL-2-[(2-THIENYLCARBONYL)AMINO]-4,5,6,7-TETRAHYDRO-1-BENZOTHIOPHENE-3-CARBOXAMIDE
Genes: KIF11

## 2-({4-[(5-CHLORO-1H-INDOL-2-YL)SULFONYL]PIPERAZIN-1-YL}CARBONYL)THIENO[3,2-B]PYRIDINE 4-OXIDE
Genes: F10

## [1-(1-Benzyl-3-Hydroxy-2-Oxo-Propylcarbamoyl)-2-Phenyl-Ethyl]-Carbamic Acid Benzyl Ester
Genes: CTSF

## (6R)-2-amino-6-[2-(3'-methoxybiphenyl-3-yl)ethyl]-3,6-dimethyl-5,6-dihydropyrimidin-4(3H)-one
Genes: BACE1


Collection: DrugBank Drug Targets
